Organism: Homo sapiens
Source: Enrichr library Rare Diseases AutoRIF ARCHS4 Predictions
Set type: genes associated with a disease
Resource: https://amp.pharm.mssm.edu/geneshot/

Genes (200):
HPCA, SNCB, UNC5A, PIP5K1C, AK5, SREBF2, DIRAS2, DLG4, PAQR6, MEGF8, KIF5A, OLFM1, TOLLIP, SYN2, PSD, ARHGEF25, RAB6B, SLC25A23, CHN1, HECTD4, KCNS1, RAPGEF4, CLIP3, SLC12A5, NACC2,
CRTC1, NDRG2, LMTK1, CA11, MAPK8IP3, MTURN, TAOK2, PPP2R2C, NCS1, ASPNAT, ADAM11, GABRD, IGSF8, DLGAP1, DNAJC6, SLC22A17, ABCA2, MAP1A, NYAP1, VSNL1, IDS, NPTXR, SIRPA, RAB3A, FAM168A,
DGKZ, SPTAN1, DOCK3, PRRC2B, PHF24, KCNJ4, KIAA0513, CAMK2B, GIT1, CADM3, TMEM151B, UNC13A, LYNX1, SLC6A7, MCF2L, PRKAR1B, AGAP3, IQSEC3, MTSS2, KCNC1, SNAP25, CHD5, ARL8A, RAP1GAP, CIC,
PACSIN1, ATN1, GABBR1, ACAP3, KCNH3, ATP2B3, CASKIN1, ADGRL1, DCTN1, SNPH, LMTK3, SLC6A17, SV2B, YWHAG, SYNGR1, MAPRE3, LGI3, AGAP2, RALGDS, NISCH, MAPK8IP2, PKD1, GNAO1, MGRN1, CPLX1,
TPPP, ATP2B2, GRIN1, ZC3H7B, NCOR2, MTCL2, KCNA2, CEND1, DLGAP3, SCAMP5, SYN1, SNAP91, CAMKK2, SYT1, B3GAT1, CABP1, CLSTN3, SPTBN2, SULT4A1, KIFC2, ATP1A3, PPP3R1, NRXN2, RIMS3, ADGRB2,
GAS7, VAMP2, KCNJ9, PHYHIP, FBXL16, DAGLA, HPCAL4, SGSM2, TNPO2, FAM131B, NDRG4, SEPTIN5, PCDHGC5, ATXN7L3, PLEKHM2, CTIF, KIF1A, ABR, PI4KA, CNTNAP1, MINK1, ARHGEF11, MAPK8IP1, CHRM1, THRA,
NCDN, MGAT5B, RASGRF1, NGEF, HCN2, SYNGAP1, PNMA8B, SYP, NAPB, RPH3A, ARHGEF10L, TNK2, KCNC3, TEF, CALM3, DNM1, ANKRD24, CLIP2, PPFIA3, BRSK1, SLC8A2, PDZD4, FAM163B, SLC17A7, ITPK1,
WBP2, SLC1A2, NRGN, FBXO41, CPLX2, PPP1R9B, CAMK2A, SBF1, GDI1, ATP6V0A1, RP5-1187M17.10, BSN, DOT1L, JPH3, FAIM2, MAP3K10, KLC2, RUNDC3A, CAMTA2, EPB41L3, DNAJB2, STMN3, SPTBN4, TUBB4A, STX1B

Gene set: West syndrome
